Organism: Homo sapiens
Source: ChEA3 tissue library, pancreas
Content: genes co-expressed with the factor in samples of this tissue

Co-expressed genes (300):
ZNF473, APOBEC4, DHX57, FAM180B, MTND5P35, MTND5P30, PCNX1, RP11-397J20.1, RTP1, PPM1D, RP11-389C8.1, CEP164P1, SEPTIN14P4, SP4, MTND6P25, CTD-2568A17.1, RPL7L1P10, ZNF619, RUNDC3B, OR56A7P, RP11-111F5.6, POLR3A, CHRNA1, TSPYL6, CCDC158,
SLC6A13, RP11-203I2.2, SEPTIN14P19, ANP32BP2, TOGARAM1, DIS3L, OR51G1, HS3ST2, BNIP3P40, SCN2A, RP11-343C2.7, AC010878.3, RP11-407P15.1, BPIFB2, BPIFB9P, HSPD1P10, YBX1P7, TARDBPP1, RP11-578F21.6, PABPC1P7, MTCO1P4, RPL32P9, RP11-1109M24.7, UBE3AP2, SLCO6A1,
RP11-1109M24.12, RP11-119H12.3, AC108039.3, RP11-467I20.5, RP11-19P22.6, ATP8A2P3, BNIP3P32, MYL1, VN2R3P, ACTR3BP4, SPINK6, IGBP1P4, GABRR1, ART1, AC009091.1, RP11-1006G14.5, RP11-453N18.1, RP11-72B4.2, SPATA31C2, DUX4L35, BRWD1P2, TMT1AP1, RP11-370B6.1, RP11-137P24.5, XBP1P1,
TMPOP1, SLC9B1P3, RP11-222O23.1, RP11-526I8.2, CST8, OR9N1P, NDUFS1, OR1P1, CTF2P, CES5A, MARK2P15, RP11-390P2.2, RP11-571I18.2, PCDHGB9P, AF238380.8, RP11-822E23.3, OR4C12, LA16C-306E5.1, RP11-266I3.8, PPIHP1, OR4A16, GH2, CTBP2P1, OR9R1P, DEFB105A,
RP1-276J11.3, RP11-123C21.1, IGLVIVOR22-2, IGHVII-74-1, RP11-21I4.2, BOLA3P4, MMP27, RP11-143H17.1, RP13-539F13.2, OR10R3P, XXBAC-BPG34I8.3, RP4-560B9.6, AC068287.1, KRTAP19-9P, OR5BS1, GAPDHP45, CTD-3145H4.1, ATR, RP11-644F5.17, RP11-606M12.1, NMD3P2, USP9YP26, RP11-351I24.3, AC066692.3, PTK2,
TATDN1P1, AADACL3, RP11-637O19.3, RP11-646J21.7, SCGB1D5P, OR4C50P, NIFKP1, NOXRED1, RPS3AP33, ANO4, RP11-331H13.1, DBIL5P2, RP5-1155K23.4, TMEM39A, RP11-96K14.1, HMGB1P14, RP11-753C18.8, HMGB3P20, ZNF81, LRRC55, CTD-2522E6.4, RPL21P54, FASTKD1, RP11-561O4.1, ADGRF5P2,
HTR4, RPL30P13, TRIM39, SCGB2B2, PRR13P4, EEF1A1P2, RP1-228P16.7, CTC-412M14.5, TIMM8AP1, IFIT6P, FBXO38, AC073072.1, RPL21P3, RPL23AP64, TRPM7, SUMO1P4, RP11-365O16.1, RP11-366M4.11, RP3-415N12.1, CLCA3P, RP11-29H23.6, TMPRSS11D, ERICH6, BMAL1, WI2-89927D4.1,
APOC4, RP11-447H19.1, CNTNAP3P5, AC243756.1, RARRES2P11, RPS15AP5, DNAJB1P1, PRDM10, RP11-686D22.6, GRK7, RP11-162A12.3, AC019206.1, FRG1FP, ZNF209P, ZNF211, DEPDC5, GAPVD1, RP5-930J4.5, THUMPD1P1, AL355480.3, TAF2, RP11-65B23.3, CAB39P1, AMZ1, CXADRP3,
ZBTB26, GOLGA8IP, SERINC4, NPM1P49, RP11-106M3.5, NF1P7, ASMT, FBP2, RP11-267N12.2, AC055876.1, CLEC6A, C1GALT1P3, AC138517.4, CTC-559E9.13, RP11-64K12.1, TPK1, RPL23AP12, RP11-29O13.1, GIGYF2, LMOD3, ELMO2, RP11-810D13.1, PHF24, PLSCR2, SIGLEC12,
EYA3, NFX1, RP11-745A24.1, CBX5P1, MDH1B, RP11-1099M24.8, KRT8P30, KDM4C, RPL21P44, RP11-885B4.2, CLCN3P1, RP11-863K10.4, ACRV1, H2BW2, SLC5A8, GLE1, AGGF1P8, MEMO1P1, HMGN2P34, GJC3, CLOCK, TRBV4-1, ZNF415, AC002543.2, SLC25A6P2,
HSPA8P15, PEX12, CTB-152G17.5, USP34, AC011242.5, RP11-324H7.1, KLHL11, HEATR4, ZFYVE26, GPR25, ZNF44, GOLGA6B, DGKI, OR9Q1, RP11-894J14.5, RP11-677O4.4, CTD-3236F5.1, MYL12BP1, ZNF594, IFNA13, EEF1AKMT3, GDPD4, TRIM43B, TMEM89, SLC23A1,
RP11-479A21.1, RP11-1084J3.1, IL12RB2, ZNF603P, RBP3, EXO5, LL0XNC01-240C2.1, CTSLP8, GOLGA6C, PABPC1P10, MYH3, NDUFS5P1, ADGRG3, MARK2P4, LLFOS-48D6.2, DUX4L37, FFAR3, TASOR, RAB3GAP2, UPF3AP1, GHSR, RSPH4A, ZXDA, SYCP2L, ELL2P1

Transcription factor: ZNF623 (zinc finger protein 623)
